Septin-type guanine nucleotide-binding (G) domain
Homo sapiens, Harmonizome dataset InterPro Predicted Protein Domain Annotations

Link: https://www.ebi.ac.uk/interpro/entry/IPR030379
Set type: protein domain
Association: protein-protein domain associations by sequence similarity to domain signatures
Measurement: association by computational motif search

Genes (13):
SEPTIN6 SEPTIN4 SEPTIN8 SEPTIN7 SEPTIN5 SEPTIN9 SEPTIN2 SEPTIN10 SEPTIN11 SEPTIN14 SEPTIN12 SEPTIN1 SEPTIN3
